# Limb Deformities, Congenital

Organism: Homo sapiens
Source: Comparative Toxicogenomics Database

Marker or mechanism genes (17):
- CACNA1C (calcium voltage-gated channel subunit alpha1 C): PMID 15454078
- CHUK (component of inhibitor of nuclear factor kappa B kinase complex): PMID 10195895, 10195896, 10346820, 20961246
- COL11A2 (collagen type XI alpha 2 chain): PMID 16637051
- FGFR2 (fibroblast growth factor receptor 2): PMID 10631169
- GPC6 (glypican 6): PMID 19481194
- HAPLN1 (hyaluronan and proteoglycan link protein 1): PMID 9988279
- HOXA11 (homeobox A11): PMID 7596412
- HOXD11 (homeobox D11): PMID 7596412, 7925020, 8620844
- HOXD12 (homeobox D12): PMID 19108020, 8620844
- HOXD13 (homeobox D13): PMID 8620844
- IRF6 (interferon regulatory factor 6): PMID 17041601
- MIR17HG (miR-17-92a-1 cluster host gene): PMID 21892160
- SALL1 (spalt like transcription factor 1): PMID 16088922, 9425907
- SALL4 (spalt like transcription factor 4): PMID 30067223
- TBX3 (T-box transcription factor 3): PMID 9207801
- TGFB2 (transforming growth factor beta 2): PMID 9217007
- TP63 (tumor protein p63): PMID 10227294

Identifier: MESH:D017880
